KLF8 (KLF transcription factor 8)
Homo sapiens, ChEA3 tissue library, cervix

Content: genes co-expressed with the factor in samples of this tissue

Co-expressed genes (300):
GLB1L3 SPN ZNF788P C2orf81 SHROOM4 ITK TTC7B SLC15A2 ZNF430 FAM221A CCDC30 CCDC90B KCNJ6 IKZF3 ITIH5 GTF2IRD2 KLRD1 USHBP1 WTIP ZNF429 PARVG ZNF490 CATSPERG PLEKHD1 USP4
STOML1 KCNK6 OPRD1 AC016712.1 FAM151B RP11-586D19.1 PRSS27 F2RL3 RPS6KA5 REXO1L1P SPIB ASPA DDX25 ZNF382 KCNV1 GPR155 ZNF793 ZNF554 REL CABP4 TMEM130 PLEKHM3 RP11-386I23.1 CFAP221 SYTL1
RPS6P20 KCNB1 GGT6 BAZ2B CYB5R4 TSLIG3C POU2AF1 TRIM73 ADCY2 ZNF273 PGM5P2 ORAI2 HLA-DQA1 KIF6 TBC1D27P ZC3H12D MCF2L2 HINFP AC019181.3 RASGRP4 GHR SLC7A7 CAPS HAMP ENPP6
NLRC3 ICOSLG FBXL20 USP8 GTF2IP11 INO80C FBXO27 DOCK8-AS1 MROH7 NMNAT1 LRRC57 DOP1B PDE4C ANKRD44 ZNF835 SLC24A4 LAT2 SPATA6L SVOP RPP14 PCBD2 RASGRP1 IZUMO1 ZNF665 ZNF383
HLA-F SBSPON CREBRF CTD-2554C21.2 PPP5D1P ATP6V0D2 SIGLEC10 TET2 DOCK8 RFTN2 FGD2 ZNF506 ZNF26 CCDC144A MX2 CARD8 CACNG8 SYP CD22 TSSC2 SEMA6B C2orf92 C15orf40 MED28 ZNF713
ALG11 GPR137C ZNF347 FER1L4 IGHVII-30-43 NAIP PLA2G4C BTBD19 CFAP107 SRGAP3 ZNF264 DAPK2 CA5B ZNF814 XPNPEP3 AKR7L PINLYP CDKAL1 VAV1 SLC52A1 ZNF345 DNAAF1 TMEM108 HTN3 AMD1P4
SLC4A8 FBXW10 THEMIS ZNF620 CTC-281F24.3 EPC1 ZNF233 RP11-730A19.5 LAIR1 DISP2 SNX22 CFAP92 ZNF843 WNT2B INMT TOGARAM2 NPFFR1 LILRA6 SCAND2P C8orf34 ZBP1 TLR10 DNAH7 HOOK3 TCF23
SLC35E3 CNKSR3 ATXN1 HELB IPO5P1 EFCAB12 ZNF208 FOLR2 OR7D2 ADAMTSL3 RAB11FIP4 MTND4P30 RGPD5 TMEM116 SPATA21 RP11-206L10.2 SYNPO2L CYTH4 CA6 MAB21L3 DACT3 RP5-1000K24.2 ATG10 JCHAIN KIAA0513
ZNF20 SLC11A1 MLANA FMO5 ZNF774 ACOT11 CTB-167G5.6 SPINK9 ST8SIA4 ZNF169 FAM153CP RP11-691N7.6 FUT6 ZBTB8B AP4S1 NSRP1 GEMIN6 TLL2 FRRS1L ZNF674 KCNJ5 TNFRSF9 ILDR2 C3orf62 ZNF844
TLCD3B MYO1F CLEC2D RILPL1 ZNF677 POU5F2 RRN3P1 PIK3CG SACK1F ISLR2 CCL5 SLAMF6 FGF13 ZNF253 CA5A SSTR2 RABGAP1L ABCC6 RASGRP3 NOS2P3 VPS35L SLC27A5 CCDC150 ZNF567 CCDC125
RIT1 PCDHA9 SLC16A10 MMP9 NCALD SLFN12L CPAMD8 IRAG2 FAM193A NTRK3 SYNE4 MAN1C1 CHST9 MAFB UNC13C RAB21 HLA-DPA1 ACBD7 CFLAR SENP7 RP11-631M6.2 CYP1A2 RILPL2 NWD1 TAPBP
PCDHB13 MS4A1 MAGI2 TCF7 CYP3A43 ACOX1 SLAMF8 DNTTIP2 PRND EVI5 FCRL3 GABPB2 TRAPPC2 ENTPD1 OLA1P3 TRIM13 MARCHF1 BCL2L14 C18orf32 SCIMP FERMT3 SLCO5A1 PSTPIP1 SPEF2 RP11-1348G14.1
